# Noonan Syndrome 14

Organism: Homo sapiens
Source: Rat Genome Database disease ontology annotations
Evidence codes: IAGP association of genotype and phenotype

A recessive developmental disorder within the RASopathy clinical spectrum. Caused by homozygous mutation in the SPRED2 gene on chromosome 2p14.

Genes annotated directly (1):
- SPRED2 (sprouty related EVH1 domain containing 2): IAGP from ClinVar; IAGP from OMIM; IAGP from ClinVar PMID:25741868

Identifier: DOID:9001824
Synonyms: NS14
Parent terms: is a Noonan syndrome
